Organism: Homo sapiens
Source: miEAA, GO Annotations indirect mature

microRNAs (196):
hsa-let-7c-5p, hsa-miR-1-3p, hsa-miR-1225-3p, hsa-miR-1233-3p, hsa-miR-124-3p, hsa-miR-1251-3p, hsa-miR-126-3p, hsa-miR-1277-5p, hsa-miR-128-3p, hsa-miR-1303, hsa-miR-1304-5p, hsa-miR-130a-3p, hsa-miR-130b-3p, hsa-miR-132-3p, hsa-miR-133b, hsa-miR-134-5p, hsa-miR-138-5p, hsa-miR-142-3p, hsa-miR-142-5p, hsa-miR-146a-5p, hsa-miR-155-3p, hsa-miR-155-5p, hsa-miR-15b-5p, hsa-miR-17-3p, hsa-miR-181a-5p,
hsa-miR-181b-5p, hsa-miR-181c-5p, hsa-miR-190a-3p, hsa-miR-190a-5p, hsa-miR-190b-5p, hsa-miR-1915-3p, hsa-miR-192-5p, hsa-miR-193b-5p, hsa-miR-199a-5p, hsa-miR-199b-5p, hsa-miR-200c-3p, hsa-miR-204-5p, hsa-miR-208a-3p, hsa-miR-208b-3p, hsa-miR-20b-3p, hsa-miR-215-5p, hsa-miR-216a-5p, hsa-miR-216b-3p, hsa-miR-217-5p, hsa-miR-22-3p, hsa-miR-221-3p, hsa-miR-223-3p, hsa-miR-223-5p, hsa-miR-2276-5p, hsa-miR-2355-3p,
hsa-miR-23b-3p, hsa-miR-2467-5p, hsa-miR-25-3p, hsa-miR-29c-3p, hsa-miR-301a-3p, hsa-miR-301b-3p, hsa-miR-302c-3p, hsa-miR-3118, hsa-miR-3135b, hsa-miR-3137, hsa-miR-3164, hsa-miR-3177-5p, hsa-miR-3188, hsa-miR-32-5p, hsa-miR-329-3p, hsa-miR-331-3p, hsa-miR-335-5p, hsa-miR-34a-3p, hsa-miR-34a-5p, hsa-miR-3617-5p, hsa-miR-362-3p, hsa-miR-363-3p, hsa-miR-3652, hsa-miR-3657, hsa-miR-3658,
hsa-miR-3666, hsa-miR-367-3p, hsa-miR-373-3p, hsa-miR-374c-3p, hsa-miR-3908, hsa-miR-3922-5p, hsa-miR-3924, hsa-miR-3941, hsa-miR-3942-5p, hsa-miR-3975, hsa-miR-423-3p, hsa-miR-4252, hsa-miR-4272, hsa-miR-4282, hsa-miR-4295, hsa-miR-4328, hsa-miR-4430, hsa-miR-4436b-5p, hsa-miR-4469, hsa-miR-4473, hsa-miR-4474-5p, hsa-miR-449a, hsa-miR-449b-3p, hsa-miR-449b-5p, hsa-miR-4501,
hsa-miR-450b-5p, hsa-miR-454-3p, hsa-miR-4637, hsa-miR-4650-3p, hsa-miR-4661-5p, hsa-miR-4668-3p, hsa-miR-4669, hsa-miR-4671-3p, hsa-miR-4703-5p, hsa-miR-4720-3p, hsa-miR-4729, hsa-miR-4753-5p, hsa-miR-4766-3p, hsa-miR-4778-5p, hsa-miR-4782-5p, hsa-miR-4789-5p, hsa-miR-4804-3p, hsa-miR-485-5p, hsa-miR-488-5p, hsa-miR-499a-5p, hsa-miR-5011-5p, hsa-miR-511-3p, hsa-miR-512-3p, hsa-miR-516b-5p, hsa-miR-518a-5p,
hsa-miR-520c-3p, hsa-miR-520f-3p, hsa-miR-527, hsa-miR-543, hsa-miR-548a-5p, hsa-miR-548ab, hsa-miR-548ad-5p, hsa-miR-548ae-5p, hsa-miR-548ak, hsa-miR-548am-5p, hsa-miR-548ap-5p, hsa-miR-548aq-5p, hsa-miR-548ar-5p, hsa-miR-548as-5p, hsa-miR-548at-5p, hsa-miR-548au-5p, hsa-miR-548av-5p, hsa-miR-548aw, hsa-miR-548ay-5p, hsa-miR-548b-5p, hsa-miR-548bb-5p, hsa-miR-548c-5p, hsa-miR-548d-5p, hsa-miR-548h-5p, hsa-miR-548i,
hsa-miR-548j-5p, hsa-miR-548k, hsa-miR-548l, hsa-miR-548o-5p, hsa-miR-548p, hsa-miR-548w, hsa-miR-548y, hsa-miR-5589-3p, hsa-miR-559, hsa-miR-561-5p, hsa-miR-5706, hsa-miR-590-3p, hsa-miR-595, hsa-miR-603, hsa-miR-6073, hsa-miR-6074, hsa-miR-615-3p, hsa-miR-641, hsa-miR-642a-5p, hsa-miR-6499-3p, hsa-miR-6507-3p, hsa-miR-6515-3p, hsa-miR-6749-3p, hsa-miR-676-3p, hsa-miR-676-5p,
hsa-miR-6764-5p, hsa-miR-6765-5p, hsa-miR-6807-5p, hsa-miR-6820-3p, hsa-miR-6867-5p, hsa-miR-6884-5p, hsa-miR-6892-3p, hsa-miR-6894-5p, hsa-miR-7-5p, hsa-miR-7154-3p, hsa-miR-765, hsa-miR-766-5p, hsa-miR-7852-3p, hsa-miR-7856-5p, hsa-miR-8054, hsa-miR-8485, hsa-miR-877-3p, hsa-miR-892a, hsa-miR-9-5p, hsa-miR-92a-3p, hsa-miR-92b-3p

microRNA set: positive regulation of adaptive immune response (GO:0002821)
